sphingosine biosynthetic process (GO:0046512)
Danio rerio, FishEnrichr library GO Biological Process GeneRIF Predicted zscore

Set type: genes predicted for the term from their co-expression with genes already linked to it

Genes (74):
adar ajuba akap12b akt2 alcamb amotl2a arf1 boc cad carm1 cdh2 cemip2 chd7 csad ctnna1 cyp2aa9 dld dusp6 dvl2 efnb2b elavl1a ephb4b esco2 etv4 fbl
fbn3 fermt2 fgfr1a frem1b fzd7a gata6 gja1b gli2b gpc4 gspt1l hcfc1a heatr1 igf2bp1 inppl1a ism1 krt8 lama1 lamb1a mthfd1b nolc1 notch3 nucleolin panx1a pard6gb pip5k1aa
plxnb2a.1 ppfia1 prpf8 rab11a rad21a rarab ror2 sae1 sec24d sfrp1a slc16a1b slc1a2b smarca4a smarcc1a smo snai1a tcf3a vangl2 vclb wee1 wls wnt5b yap1 ybx1
